Organism: Mus musculus
Source: Alliance of Genome Resources disease annotations
Evidence codes: IEA electronic annotation

Associated genes (1):
- Cdc40 (cell division cycle 40): implicated via orthology, IEA based on CDC40 (Hsa)

Disease: pontocerebellar hypoplasia type 15
A pontocerebellar hypoplasia that has material basis in homozygous or compound heterozygous mutation in the CDC40 gene on chromosome 6q21.
Identifier: DOID:0112326
Synonyms: PCH15
Parent terms: is a autosomal recessive disease; is a pontocerebellar hypoplasia
